sideroblastic anemia 5
Homo sapiens, Alliance of Genome Resources disease annotations

A sideroblastic anemia that is characterized by abnormal iron accumulation in the mitochondria or erythroid cells that has material basis in compound heterozygous mutation in the HSCB gene on chromosome 22q12.

Identifier: DOID:0061007
Synonyms: SIDBA5
Parent terms: is a autosomal recessive disease; is a sideroblastic anemia
Evidence codes: IAGP association of genotype and phenotype

Associated genes (1):
- HSCB (HscB mitochondrial iron-sulfur cluster cochaperone): implicated, IAGP
